MBOAT7 (Homo sapiens): relations recorded in curated interaction databases

MBOAT7 interacts with ACAP2 (IntAct/BioGRID) [PMID 27173435]; ACKR2 (BioGRID) [PMID 33961781]; ADCY9 (BioGRID) [PMID 33961781]; ADRA1A (IntAct/BioGRID) [PMID 28298427]; APEX1 (BioGRID) [PMID 28986522]; APLNR (BioGRID) [PMID 33961781]; ARF6 (BioGRID) [PMID 34079125]; ATP2A1 (BioGRID) [PMID 34079125]; ATP2A3 (BioGRID) [PMID 33961781]; ATP5F1C (BioGRID) [PMID 33961781]; ATP5PF (BioGRID) [PMID 33961781]; B3GAT1 (BioGRID) [PMID 34079125]; B3GNT3 (IntAct/BioGRID) [PMID 26186194, 28514442]; BCAP31 (BioGRID) [PMID 34079125]; BDKRB1 (IntAct/BioGRID) [PMID 28298427]; BTNL9 (BioGRID) [PMID 33961781]; C1orf162 (BioGRID) [PMID 33961781]; C3AR1 (BioGRID) [PMID 33961781]; C5AR1 (BioGRID) [PMID 33961781]; CA9 (BioGRID) [PMID 28692057]; CCDC47 (BioGRID) [PMID 35271311]; CD200R1 (BioGRID) [PMID 26186194]; CD36 (IntAct/BioGRID) [PMID 28514442, 33961781]; CD44 (IntAct/BioGRID) [PMID 28514442]; CDC42 (BioGRID) [PMID 31871319].
MBOAT7 interacts with CFTR (IntAct) [PMID 36012204]; CIAO1 (BioGRID) [PMID 37689310]; CKAP4 (BioGRID) [PMID 34079125]; CLPP (BioGRID) [PMID 32628020]; CLRN2 (BioGRID) [PMID 33961781]; CMTM8 (BioGRID) [PMID 33961781]; COX4I1 (BioGRID) [PMID 33961781]; COX7B2 (BioGRID) [PMID 33961781]; CRELD1 (BioGRID) [PMID 33961781]; CTBP1 (IntAct) [PMID 31041561]; CYB5B (BioGRID) [PMID 33961781]; DCAF12 (BioGRID) [PMID 37689310]; DNAJC25 (BioGRID) [PMID 33957083]; EDNRA (BioGRID) [PMID 33961781]; ELOVL5 (BioGRID) [PMID 34079125]; EMC1 (BioGRID) [PMID 27342126]; EMC2 (BioGRID) [PMID 27342126]; EMD (BioGRID) [PMID 34079125]; ERGIC1 (BioGRID) [PMID 34079125]; ESR1 (IntAct/BioGRID) [PMID 31527615]; ESR2 (BioGRID) [PMID 29509190]; EZH2 (BioGRID) [PMID 36517590]; FAM20C (BioGRID) [PMID 32149426]; FFAR1 (BioGRID) [PMID 33961781]; GGA2 (BioGRID) [PMID 31076515].
MBOAT7 interacts with GJD3 (BioGRID) [PMID 34079125]; GOLM1 (BioGRID) [PMID 33961781]; GOLT1B (IntAct/BioGRID) [PMID 26496610]; GPR21 (IntAct/BioGRID) [PMID 28514442, 33961781]; GPR37 (IntAct/BioGRID) [PMID 28514442]; GPR52 (IntAct/BioGRID) [PMID 26186194, 28514442, 33961781]; HM13 (BioGRID) [PMID 33961781]; HSD17B11 (BioGRID) [PMID 34079125]; HSD3B7 (BioGRID) [PMID 34079125]; HSPA8 (BioGRID) [PMID 32687490]; HTR2C (IntAct/BioGRID) [PMID 28514442]; HTR3C (BioGRID) [PMID 26186194]; ILDR2 (BioGRID) [PMID 27353377]; IPPK (IntAct/BioGRID) [PMID 28514442, 33961781]; KCNK3 (IntAct) [PMID 36012204]; KDELR3 (IntAct/BioGRID) [PMID 28514442]; KLK15 (BioGRID) [PMID 33961781]; KRAS (IntAct/BioGRID) [PMID 30194290, 30639242]; LAMP1 (IntAct/BioGRID) [PMID 29568061]; LAMP2 (BioGRID) [PMID 34079125]; LAMP3 (BioGRID) [PMID 34079125]; LBR (BioGRID) [PMID 35271311]; LMBR1L (BioGRID) [PMID 31073040]; LMBRD1 (IntAct/BioGRID) [PMID 28514442]; LMNB1 (BioGRID) [PMID 34079125].
MBOAT7 interacts with LNPK (BioGRID) [PMID 34079125]; LPAR1 (BioGRID) [PMID 26186194]; LRRC59 (BioGRID) [PMID 34079125]; LRRN4CL (BioGRID) [PMID 33961781]; MAPK6 (IntAct/BioGRID) [PMID 21900206]; MARCKS (BioGRID) [PMID 34079125]; MMGT1 (BioGRID) [PMID 27342126]; MYC (BioGRID) [PMID 29467282]; NDUFS1 (IntAct/BioGRID) [PMID 27173435]; NPC1 (BioGRID) [PMID 33144569]; NR2C2 (BioGRID) [PMID 30463901]; NR3C1 (BioGRID) [PMID 31182584]; NRAS (IntAct/BioGRID) [PMID 30194290]; NRG1 (IntAct/BioGRID) [PMID 26186194, 28514442]; NUP155 (BioGRID) [PMID 34079125]; OPALIN (BioGRID) [PMID 33961781]; OTULINL (BioGRID) [PMID 31056421]; P2RY2 (BioGRID) [PMID 33961781]; P2RY8 (BioGRID) [PMID 33961781]; PANX1 (BioGRID) [PMID 34079125]; PKN2 (IntAct/BioGRID) [PMID 26496610]; PLEKHA4 (BioGRID) [PMID 31091453]; POMK (BioGRID) [PMID 26186194]; PRKN (BioGRID) [PMID 35256949]; PTGFR (IntAct/BioGRID) [PMID 26186194, 28514442].
MBOAT7 interacts with PTH1R (IntAct/BioGRID) [PMID 26186194, 28514442]; RAB11A (BioGRID) [PMID 34079125]; RAB5C (BioGRID) [PMID 34079125]; RAB7A (IntAct/BioGRID) [PMID 26496610, 34432599]; RAB9A (BioGRID) [PMID 34079125]; RAC1 (BioGRID) [PMID 31871319]; RAC2 (BioGRID) [PMID 31871319]; RHOA (BioGRID) [PMID 31871319]; RHOC (BioGRID) [PMID 31871319]; RHOD (BioGRID) [PMID 31871319]; RHOF (BioGRID) [PMID 31871319]; RHOG (BioGRID) [PMID 31871319]; RHOH (BioGRID) [PMID 31871319]; RHOJ (BioGRID) [PMID 31871319]; RND2 (BioGRID) [PMID 31871319]; RNF113A (BioGRID) [PMID 35819319]; RNF4 (BioGRID) [PMID 29180619]; RPN1 (BioGRID) [PMID 34079125]; RPN2 (BioGRID) [PMID 34079125]; S1PR4 (BioGRID) [PMID 33961781]; SEC61B (BioGRID) [PMID 34079125]; SEC62 (BioGRID) [PMID 34079125]; SEC63 (BioGRID) [PMID 33957083]; SGCA (BioGRID) [PMID 33961781]; SGPL1 (BioGRID) [PMID 35271311].
MBOAT7 interacts with SHANK3 (IntAct/BioGRID) [PMID 21653829]; SIGLECL1 (BioGRID) [PMID 33961781]; SLC18A1 (IntAct/BioGRID) [PMID 28514442, 33961781]; SLC22A4 (BioGRID) [PMID 33961781]; SLC22A9 (IntAct/BioGRID) [PMID 28514442, 33961781]; SLC24A3 (BioGRID) [PMID 33961781]; SLC35A5 (IntAct/BioGRID) [PMID 26186194, 28514442]; SLC39A12 (IntAct/BioGRID) [PMID 28514442, 33961781]; SLC39A4 (BioGRID) [PMID 33961781]; SLC5A8 (IntAct/BioGRID) [PMID 28514442]; SLC7A1 (IntAct/BioGRID) [PMID 28514442, 33961781]; SOAT1 (IntAct/BioGRID) [PMID 27173435]; SPPL2B (BioGRID) [PMID 33961781]; SPTSSA (BioGRID) [PMID 23510452]; SSR1 (BioGRID) [PMID 34079125]; ST7 (BioGRID) [PMID 29395067]; STARD3NL (BioGRID) [PMID 33961781]; STIM1 (BioGRID) [PMID 34079125]; STING1 (IntAct/BioGRID) [PMID 21903422]; STOM (IntAct/BioGRID) [PMID 27173435]; STS (IntAct/BioGRID) [PMID 28514442]; STX8 (BioGRID) [PMID 33961781]; SYP (IntAct/BioGRID) [PMID 28514442]; TBXA2R (BioGRID) [PMID 33961781]; TCTN2 (IntAct/BioGRID) [PMID 26638075].
MBOAT7 interacts with TCTN3 (IntAct/BioGRID) [PMID 26638075]; TEX101 (IntAct/BioGRID) [PMID 30097533]; TGOLN2 (BioGRID) [PMID 35696571]; TIPARP (BioGRID) [PMID 35439318]; TM2D2 (IntAct/BioGRID) [PMID 28514442, 33961781]; TM2D3 (BioGRID) [PMID 33961781]; TM4SF20 (IntAct/BioGRID) [PMID 26186194, 28514442]; TMEM184A (IntAct/BioGRID) [PMID 28514442]; TMEM63A (BioGRID) [PMID 33961781]; TMT1A (BioGRID) [PMID 34079125]; TPRA1 (IntAct/BioGRID) [PMID 28514442]; TRIM28 (BioGRID) [PMID 29955894]; TRIM67 (BioGRID) [PMID 36215168]; TSPAN15 (BioGRID) [PMID 33961781]; UBC (BioGRID) [PMID 28190767]; UNC93B1 (BioGRID) [PMID 21903422]; UPK1A (IntAct/BioGRID) [PMID 28514442]; VAPA (IntAct/BioGRID) [PMID 26496610]; YIPF5 (IntAct/BioGRID) [PMID 26496610]; ZRANB1 (BioGRID) [PMID 35944360].